Minimal change disease
Homo sapiens, Enrichr library Rare Diseases GeneRIF Gene Lists

Set type: genes associated with a disease
Resource: https://www.ncbi.nlm.nih.gov/gene/about-generif

Genes (184):
ABCB1 ACE ACTN4 AGT AGTR1 ALB ANGPT2 ANGPTL4 ANKRD1 ANXA1 APOC3 APOE APP ATP7B BCL11A BCL2 BDNF BEST1 BICD2 BTK C3 CCL13 CCL2 CCN1 CCN2
CCR1 CCR3 CD3G CD80 CEP290 CFAP91 CFTR CHI3L1 CHST8 CLEC12A CMIP CR1 CRP CTLA4 CX3CR1 CXCL3 CYP11B2 DACH1 DDIT3 DDN DHH DNMT3A DYSF EDN1 EGF
EIF4EBP1 ERCC2 F2R F2RL1 F2RL2 FASN FCGR2A FGA FLNA FLT3 FOXL2 FOXP3 GATA3 GLCCI1 GREM1 GRIA1 GRIA2 GRIA3 GRID2 GRM7 GZF1 H3C6 HAVCR1 HIF1A HLA-A
HLA-B HLA-DQB1 HLA-DRB1 HPSE HPX HRAS HSPA5 HSPB1 HTR3A ID4 IDH1 IDH2 IGFBP1 IGFBP3 IGHE IKBKG IL13 IL1B IL3RA IL4 IL4R INF2 KDM5C KDR KIAA0319L
KIT KL LEP LEPR LGALS1 LGALSL LMX1B LRRK2 MAF MAPT MECOM MEFV MIF MIR193A MMP14 MMP2 MMP9 MST1R MTOR NFRKB NLRP3 NOS1 NOS3 NOTCH1 NPC1L1
NPHS1 NPHS2 NR3C1 NRP1 NRP2 OLR1 PDGFC PDGFRB PDLIM1 PDLIM2 PHB1 PLA2R1 PLAUR PON1 POSTN PPARG PSEN1 RARA REL RELA S100A4 SCARB2 SCN2A SDC2 SELL
SERPINE1 SLC5A2 SLC6A4 SMAD6 SMAD7 SMARCB1 SOD2 SPP1 SRPK2 STAT3 STAT5B STAT6 TET2 TFRC TGFB1 TIMP1 TJP1 TLR3 TLR4 TNF TNFRSF11A TNFSF10 TP63 TRIO TRPC6
UBC USP2 VCAM1 VEGFA WNT4 WT1 ZHX1 ZHX2 ZHX3
